Set: Oligo L3-6 OPALIN ENPP6 - Brain
Species: Homo sapiens
Database: Enrichr library HuBMAP ASCTplusB augmented 2022
Set type: marker genes of a cell type
Resource: https://hubmapconsortium.github.io/ccf-asct-reporter/

Genes (104):
- AIFM3 (AIF family member 3)
- ALDH1L1 (aldehyde dehydrogenase 1 family member L1)
- AMER2 (APC membrane recruitment protein 2)
- APOD (apolipoprotein D)
- AQP4 (aquaporin 4)
- ASPA (aspartoacylase)
- ATP8A1 (ATPase phospholipid transporting 8A1)
- BCAS1 (brain enriched myelin associated protein 1)
- CAPN3 (calpain 3)
- CARNS1 (carnosine synthase 1)
- CBX7 (chromobox 7)
- CD22 (CD22 molecule)
- CHADL (chondroadherin like)
- CLCA4 (chloride channel accessory 4)
- CLDN11 (claudin 11)
- CLVS2 (clavesin 2)
- CMTM5 (CKLF like MARVEL transmembrane domain containing 5)
- CNDP1 (carnosine dipeptidase 1)
- CNTN2 (contactin 2)
- CNTNAP4 (contactin associated protein family member 4)
- CRYAB (crystallin alpha B)
- CTNNA3 (catenin alpha 3)
- CYP2J2 (cytochrome P450 family 2 subfamily J member 2)
- DAAM2 (dishevelled associated activator of morphogenesis 2)
- DNAJA4 (DnaJ heat shock protein family (Hsp40) member A4)
- ENPP2 (ectonucleotide pyrophosphatase/phosphodiesterase 2)
- ERMN (ermin)
- ETNPPL (ethanolamine-phosphate phospho-lyase)
- FA2H (fatty acid 2-hydroxylase)
- FAM135B (family with sequence similarity 135 member B)
- FGF1 (fibroblast growth factor 1)
- FUT9 (fucosyltransferase 9)
- FXYD1 (FXYD domain containing ion transport regulator 1)
- GABRG1 (gamma-aminobutyric acid type A receptor subunit gamma1)
- GALNT15 (polypeptide N-acetylgalactosaminyltransferase 15)
- GFAP (glial fibrillary acidic protein)
- GJB1 (gap junction protein beta 1)
- GJB6 (gap junction protein beta 6)
- GLDN (gliomedin)
- GPIHBP1 (glycosylphosphatidylinositol anchored high density lipoprotein binding protein 1)
- GPR37L1 (G protein-coupled receptor 37 like 1)
- HAPLN2 (hyaluronan and proteoglycan link protein 2)
- HHATL (hedgehog acyltransferase like)
- HSD11B1 (hydroxysteroid 11-beta dehydrogenase 1)
- HSPA2 (heat shock protein family A (Hsp70) member 2)
- KLHL32 (kelch like family member 32)
- KLK6 (kallikrein related peptidase 6)
- LDB3 (LIM domain binding 3)
- LGI3 (leucine rich repeat LGI family member 3)
- LINC01378 (long independently transcribed non-coding RNA 1378)
- LMTK1 (lemur tail kinase 1)
- MAG (myelin associated glycoprotein)
- MAL (mal, T cell differentiation protein (MAL blood group))
- MBP (myelin basic protein)
- MOBP (myelin associated oligodendrocyte basic protein)
- MOG (myelin oligodendrocyte glycoprotein)
- MRO (maestro)
- MT3 (metallothionein 3)
- MYBPC1 (myosin binding protein C1)
- NDRG2 (NDRG family member 2)
- NKX6-2 (NK6 homeobox 2)
- NRXN1 (neurexin 1)
- NTSR2 (neurotensin receptor 2)
- OMG (oligodendrocyte myelin glycoprotein)
- OPALIN (oligodendrocytic myelin paranodal and inner loop protein)
- OTUD7A (OTU deubiquitinase 7A)
- PADI2 (peptidyl arginine deiminase 2)
- PEX5L (peroxisomal biogenesis factor 5 like)
- PHACTR3 (phosphatase and actin regulator 3)
- PLCL1 (phospholipase C like 1 (inactive))
- PLEKHB1 (pleckstrin homology domain containing B1)
- PLP1 (proteolipid protein 1)
- PPP1R14A (protein phosphatase 1 regulatory inhibitor subunit 14A)
- PPP1R16B (protein phosphatase 1 regulatory subunit 16B)
- PPP1R1B (protein phosphatase 1 regulatory inhibitor subunit 1B)
- PRR18 (proline rich 18)
- PTGDS (prostaglandin D2 synthase)
- RASAL1 (RAS protein activator like 1)
- RASGRF1 (Ras protein specific guanine nucleotide releasing factor 1)
- REPS2 (RALBP1 associated Eps domain containing 2)
- RGN (regucalcin)
- RNASE1 (ribonuclease A family member 1, pancreatic)
- S100A1 (S100 calcium binding protein A1)
- SCN1B (sodium voltage-gated channel beta subunit 1)
- SCN2B (sodium voltage-gated channel beta subunit 2)
- SEC14L5 (SEC14 like lipid binding 5)
- SELENOP (selenoprotein P)
- SEPTIN4 (septin 4)
- SLC1A2 (solute carrier family 1 member 2)
- SLC24A2 (solute carrier family 24 member 2)
- SLC39A12 (solute carrier family 39 member 12)
- SLC5A11 (solute carrier family 5 member 11)
- SLC6A12 (solute carrier family 6 member 12)
- SLCO1A2 (solute carrier organic anion transporter family member 1A2)
- ST18 (ST18 C2H2C-type zinc finger transcription factor)
- TCEAL6 (transcription elongation factor A like 6)
- TF (transferrin)
- TMEM125 (transmembrane protein 125)
- TMEM144 (transmembrane protein 144)
- TMEM229A (transmembrane protein 229A)
- TMEM235 (transmembrane protein 235)
- UNC79 (unc-79 subunit of NALCN channel complex)
- VSTM2B (V-set and transmembrane domain containing 2B)
- ZNF536 (zinc finger protein 536)
